Organism: Homo sapiens
Source: HGNC gene groups

Members (49):
- STEEP1 (STING1 ER exit protein 1)
- LENG1 (leukocyte receptor cluster member 1)
- RNU5A-1 (RNA, U5A small nuclear 1)
- CCDC12 (coiled-coil domain containing 12)
- DHX8 (DEAH-box helicase 8)
- FAM50A (family with sequence similarity 50 member A)
- BUD31 (BUD31 spliceosome associated protein)
- RNF113A (ring finger protein 113A)
- SLU7 (spliceosome associated SLU7)
- CWC22 (CWC22 spliceosome associated protein)
- XAB2 (XPA binding protein 2)
- EIF4A3 (eukaryotic translation initiation factor 4A3)
- ZNF830 (zinc finger protein 830)
- PRPF8 (pre-mRNA processing factor 8)
- RBM8A (RNA binding motif protein 8A)
- SYF2 (SYF2 pre-mRNA splicing factor)
- HNRNPC (heterogeneous nuclear ribonucleoprotein C)
- PPIE (peptidylprolyl isomerase E)
- ESS2 (ess-2 spliceosome associated protein)
- SNIP1 (Smad nuclear interacting protein 1)
- CDK10 (cyclin dependent kinase 10)
- WDR83 (WD repeat domain 83)
- SNRNP200 (small nuclear ribonucleoprotein U5 subunit 200)
- NOSIP (nitric oxide synthase interacting protein)
- MAGOH (mago homolog, exon junction complex subunit)
- RNU6-1 (RNA, U6 small nuclear 1)
- DDX41 (DEAD-box helicase 41)
- PPWD1 (peptidylprolyl isomerase domain and WD repeat containing 1)
- SNRNP40 (small nuclear ribonucleoprotein U5 subunit 40)
- FAM32A (family with sequence similarity 32 member A)
- SNW1 (SNW domain containing 1)
- CACTIN (cactin, spliceosome C complex subunit)
- EFTUD2 (elongation factor Tu GTP binding domain containing 2)
- PPIG (peptidylprolyl isomerase G)
- PPIL3 (peptidylprolyl isomerase like 3)
- RBM22 (RNA binding motif protein 22)
- SDE2 (spliceosome associated SDE2)
- CDC40 (cell division cycle 40)
- HSPA8 (heat shock protein family A (Hsp70) member 8)
- DHX16 (DEAH-box helicase 16)
- BUD13 (BUD13 spliceosome associated protein)
- GPKOW (G-patch domain and KOW motifs)
- PPIL1 (peptidylprolyl isomerase like 1)
- CRNKL1 (crooked neck pre-mRNA splicing factor 1)
- ISY1 (ISY1 spliceosome associated protein)
- CWC27 (CWC27 spliceosome associated cyclophilin)
- SRRM2 (serine/arginine repetitive matrix 2)
- AQR
- C9orf78 (chromosome 9 open reading frame 78)

Further genes annotated to more specific terms (27):
SNRPN CWC15 SF3A2 SNRPD1 SNRPD2 RNU2-1 SNRPA1 SNRPE PRPF19 SNRPB2 SNRPB SF3B1 PHF5A BCAS2 SF3B2 SF3B6 SF3A1 PLRG1 SF3B3 SF3B5 CTNNBL1 CDC5L SF3A3 SNRPD3 SF3B4
SNRPG SNRPF

Gene group: Spliceosomal P complex
The spliceosomal P complex is a large stable splicing complex that forms after the spliceosomal C complex but before mRNA release.    References: PMID:23345524.
Identifier: HGNC group 1516
Parent terms: subgroup of Major spliceosome
Child terms with annotated genes: NineTeen complex (6); U2 small nuclear ribonucleoprotein (21)
